Organism: Canis lupus familiaris
Source: miRDB v6.0
Method: targets predicted by MirTarget, scored from 50 to 100; a score above 80 is most likely real

Predicted targets, score 80 to 90 (44):
- ABCA8 (ATP binding cassette subfamily A member 8)
- ADO (2-aminoethanethiol dioxygenase)
- ASB11 (ankyrin repeat and SOCS box containing 11)
- C11H5orf24 (chromosome 11 C5orf24 homolog)
- C37H2orf69 (chromosome 37 C2orf69 homolog)
- CASP7 (caspase 7)
- CCDC117 (coiled-coil domain containing 117)
- CDC14B (cell division cycle 14B)
- CFAP53 (cilia and flagella associated protein 53)
- CMTR1 (cap methyltransferase 1)
- CNOT9 (CCR4-NOT transcription complex subunit 9)
- CNTNAP4 (contactin associated protein family member 4)
- CRYL1 (crystallin lambda 1)
- EFCAB11 (EF-hand calcium binding domain 11)
- ESD (esterase D)
- FAHD1 (FAH domain containing oxaloacetate decarboxylase 1)
- FGFR1 (fibroblast growth factor receptor 1)
- HNRNPD (heterogeneous nuclear ribonucleoprotein D)
- LHX6 (LIM homeobox 6)
- LOC102155960 (zinc finger protein 577-like)
- LOC111097775 (uncharacterized LOC111097775)
- LOC475405 (KRR1 small subunit processome component homolog)
- LOC484960 (complement C3)
- MRPS23 (mitochondrial ribosomal protein S23)
- NDFIP2 (Nedd4 family interacting protein 2)
- OSBPL8 (oxysterol binding protein like 8)
- PELI1 (pellino E3 ubiquitin protein ligase 1)
- PEX11A (peroxisomal biogenesis factor 11 alpha)
- PWWP3B (PWWP domain containing 3B)
- RBM26 (RNA binding motif protein 26)
- RICTOR (RPTOR independent companion of MTOR complex 2)
- RSPRY1 (ring finger and SPRY domain containing 1)
- SERTM1 (serine rich and transmembrane domain containing 1)
- SLC6A4 (solute carrier family 6 member 4)
- SPACDR (sperm acrosome developmental regulator)
- SYNPO2 (synaptopodin 2)
- TAOK1 (TAO kinase 1)
- TCF4 (transcription factor 4)
- TMEM219 (transmembrane protein 219)
- TMEM236 (transmembrane protein 236)
- TMTC3 (transmembrane O-mannosyltransferase targeting cadherins 3)
- VTI1A (vesicle transport through interaction with t-SNAREs 1A)
- ZNF529 (zinc finger protein 529)
- ZNRF3 (zinc and ring finger 3)

Predicted targets, score 90 to 100 (13):
ALG1, ARFGEF2, CCDC177, EIF4E, KDM4C, LRP1B, MAP1LC3C, PPP4R2, SEPTIN6, TMEM209, UNC5D, USP8, ZNF518B

Transcript models since retired from RefSeq, score 80 or more (84):
XM_003432014 XM_003639531 XM_005618256 XM_005618257 XM_005618261 XM_005619483 XM_005619484 XM_005621339 XM_005622073 XM_005623576 XM_005623577 XM_005624347 XM_005624348 XM_005624349 XM_005625409 XM_005626144 XM_005626618 XM_005626800 XM_005627288 XM_005629160 XM_005629168 XM_005629169 XM_005629173 XM_005629714 XM_005629715
XM_005629850 XM_005629851 XM_005629852 XM_005633882 XM_005634660 XM_005635453 XM_005635454 XM_005635455 XM_005635566 XM_005636401 XM_005637107 XM_005639321 XM_005641559 XM_005641628 XM_005641629 XM_014107416 XM_014107417 XM_014107672 XM_014107673 XM_014107674 XM_014107924 XM_014107956 XM_014107957 XM_014108042 XM_014108523
XM_014109749 XM_014110908 XM_014111156 XM_014111790 XM_014112316 XM_014113124 XM_014113126 XM_014113128 XM_014114012 XM_014114491 XM_014114492 XM_014114640 XM_014115666 XM_014116436 XM_014117127 XM_014117731 XM_014117748 XM_014119572 XM_014119573 XM_014119576 XM_014120028 XM_014120031 XM_014121374 XM_014121516 XM_014122434
XM_532426 XM_533499 XM_534537 XM_536288 XM_538266 XM_539054 XM_548020 XM_845749 XM_846858

microRNA: cfa-miR-8908f
